Organism: Rattus norvegicus
Source: Rat Genome Database disease ontology annotations
Evidence codes: ISO sequence orthology

Genes annotated directly (1):
- Sdha (succinate dehydrogenase complex flavoprotein subunit A): ISO from OMIM; ISO from ClinVar PMID:10721988

Disease: dilated cardiomyopathy 1GG
A dilated cardiomyopathy that has material basis in mutation in the SDHA gene on chromosome 5p15.33.
Identifier: DOID:0110435
Synonyms: CMD1GG
Parent terms: is a monogenic disease; is a dilated cardiomyopathy
